hsa-miR-501-3p
Homo sapiens, ENCORI (starBase), predicted sites supported by Argonaute CLIP-seq

Targets (1220):
AAK1, AASDHPPT, ABCC4, ABCD3, ABCE1, ABHD17C, ABL1, ABL2, ABLIM1, AC004593.2, AC006064.6, AC012254.2, AC068831.6, ACADSB, ACAP2, ACTN1, ACTR2, ACTR3B, ACVR1, ACVR1B, ADAMTS1, ADAMTS9, ADAR, ADARB1, ADCY6,
ADCY7, ADCY9, ADD3, ADIPOR2, ADM, ADRB1, AFF1, AFF4, AGFG1, AGO1, AGPAT5, AHCYL1, AHR, AHRR, AHSA1, AIF1L, AK2, AL096711.2, AL358472.7, AL592490.1, ALCAM, ALDH1L2, ALDH9A1, AMER1, AMER2,
AMOT, AMOTL1, AMOTL2, ANGPT2, ANKRD13A, ANKRD40, ANKRD46, ANKRD50, ANLN, ANO6, ANP32E, AP001931.2, AP1G1, AP1M1, AP3M2, AP5M1, APAF1, APC, APP, APPL1, AQP3, ARF1, ARF3, ARFGEF2, ARHGAP21,
ARHGAP26, ARHGAP29, ARHGEF11, ARHGEF6, ARID5B, ARIH1, ARL10, ARL6IP1, ARL8B, ARNT2, ARPP19, ASCC3, ASPH, ASPNAT, ATF7IP, ATG5, ATL1, ATL3, ATOSB, ATP11A, ATP1B1, ATP2A2, ATP2B1, ATP2B4, ATP5PB,
ATP6V1B2, ATP6V1C1, ATP8A1, ATRN, ATXN1, ATXN10, ATXN1L, AURKB, AZIN1, B2M, B4GALT1, B4GALT5, BACH1, BACH2, BAG5, BCAT1, BCL10, BCL2L2, BCL7A, BCL9L, BCOR, BHMT2, BICD2, BIRC3, BLCAP,
BMP2K, BNIP2, BNIP3L, BPNT2, BRI3BP, BRWD1, BRWD3, BSG, BTBD1, BTBD7, BTG3, BUB3, C12orf76, C1orf216, C5orf24, C8orf33, CACNG7, CADM2, CALD1, CALM1, CAMK2D, CAMKK2, CAMSAP2, CAMTA2, CARD8,
CBFA2T2, CBL, CCDC186, CCDC6, CCDC88A, CCDC93, CCN2, CCND1, CCND2, CCNL2, CCNT2, CCSER2, CCT2, CD200R1, CD276, CD47, CD93, CDC14B, CDC23, CDC37, CDC50A, CDCA4, CDCA5, CDH11, CDH5,
CDH6, CDK10, CDK17, CDK6, CDKN1B, CDV3, CEACAM1, CEBPA, CEMIP2, CEND1, CENPB, CENPQ, CENPX, CEP55, CFAP97, CGGBP1, CHD2, CHD7, CHD9, CHIC1, CHKA, CHMP1B, CHMP3, CHN2, CHTOP,
CIPC, CKAP4, CLASP2, CLDN11, CLIC4, CLN6, CLNS1A, CLSTN1, CLTA, CLTC, CMTM6, CMTM7, CNEP1R1, CNIH1, CNN3, CNNM1, CNOT2, CNOT6, CNOT6L, CNOT9, CNST, CNTNAP1, COL12A1, COL1A1, COX15,
COX7C, CPD, CPEB2, CPEB3, CPEB4, CPSF4, CRAMP1, CREB1, CREB3L2, CREB5, CREBRF, CREBZF, CREG1, CRIM1, CRK, CRY2, CRYBG1, CSDE1, CSNK1A1, CSNK1G1, CSNK2A1, CST3, CTBP1, CTNND1, CTSD,
CTTN, CUX1, CYB5B, CYFIP2, CYLD, CYP1B1, CZIB, DCAF12, DCLK1, DCP2, DCTN5, DCUN1D4, DDAH1, DDI2, DDIT4, DDX17, DDX21, DDX3X, DENND6A, DENR, DGCR2, DHX36, DIAPH1, DIAPH2, DIP2A,
DIPK2A, DIRAS2, DKK3, DNAJA2, DNAJB6, DNAJB9, DNAJC5, DNM3, DNMT1, DOCK4, DOK6, DPF2, DPP10, DPY19L1, DPY19L3, DSP, DSTYK, DTX4, DYNC1LI2, DYNLT3, E2F1, E2F3, E2F7, EBAG9, EEA1,
EEF1A1, EEIG1, EEIG2, EFCAB14, EFEMP1, EFNB2, EGFR, EIF1AX, EIF4A2, EIF4EBP2, EIF5, ELAVL1, ELAVL2, ELL2, ELOVL2, ELOVL7, EML4, EMSY, EN2, ENO2, ENPP4, ENSA, ENTPD6, EPAS1, EPB41,
ERC1, ERG, ERGIC1, ESR1, ESRP1, ETNK1, EXOC4, EXOC5, EXTL2, F3, FAF2, FAM168B, FAM171A1, FAM217B, FAM219A, FAM241A, FAM3C, FAM76B, FAR1, FAT1, FBN1, FBN2, FBXL18, FBXO33, FBXW11,
FEZ2, FHIP2A, FJX1, FLOT2, FLRT2, FLRT3, FNBP1L, FNDC3B, FNIP2, FOSL2, FOXK1, FRMD6, FRS2, FRY, FRYL, FSCN1, FTH1, FYTTD1, FZD5, FZR1, G3BP1, GABARAPL2, GALNT7, GAN, GAPVD1,
GAS7, GASK1B, GATD1, GCA, GDI2, GFPT1, GID8, GJA1, GLB1, GLCCI1, GLI3, GLRX5, GLS, GLUL, GNA13, GNAQ, GNB1, GNB4, GNPNAT1, GOLGA3, GOLGA7B, GOLPH3, GON4L, GORASP2, GOT1,
GPATCH8, GPC4, GPD2, GPM6B, GPX3, GRB2, GREB1L, GRIA1, GRIA2, GSE1, GTF2E1, GTPBP2, GXYLT1, H1-0, H3-3B, HACD2, HAS2, HAUS6, HDHD2, HECA, HELZ, HEY1, HGSNAT, HIC2, HIF1AN,
HIPK1, HK2, HLF, HMGCS1, HMGN3, HNRNPA3, HNRNPDL, HNRNPF, HNRNPH1, HNRNPK, HOXA5, HOXC11, HOXD10, HP1BP3, HPCAL1, HS6ST2, HSDL1, HSPA13, HSPA2, HSPA5, HYOU1, IFNAR1, IFNAR2, IFRD1, IFT46,
IGF1R, IGF2BP3, IGFBP5, IKZF5, IL21R, IL6ST, ILRUN, INHBA, INPP5F, INSIG1, INSIG2, INTS15, INTS2, IPO5, IPO9, IQGAP1, IREB2, IRS2, ITGA2, ITGA3, ITGB3BP, ITM2B, JADE1, JAG2, JAZF1,
JDP2, JMY, JPT1, KATNAL1, KBTBD2, KCMF1, KCNA1, KCND2, KCNJ3, KCTD13, KCTD16, KCTD20, KCTD9, KDELR2, KDM4A, KDM7A, KIAA0232, KIAA0408, KIAA0930, KIF21A, KIF2A, KIF3B, KITLG, KLF10, KLF12,
KLF3, KLF7, KLHDC10, KLHL2, KLHL24, KLHL28, KLHL42, KLHL9, KPNA3, KPNA4, KPNA6, LAMA2, LAMP2, LAMTOR5, LANCL1, LARP4, LARP4B, LASP1, LCLAT1, LCOR, LDB3, LDHA, LDLR, LDLRAD3, LEMD3,
LEPROT, LETMD1, LHFPL6, LIN28A, LIN28B, LIN54, LIN7C, LIN9, LITAF, LMAN1, LMBR1, LONRF1, LONRF2, LPGAT1, LPL, LPP, LRIG2, LRPAP1, LSM11, LUZP1, LYPD6, LYRM2, LYSMD3, LZTS3, MAGED2,
MAGI1, MAL2, MAN1A2, MAP1B, MAP2K1, MAP2K4, MAP3K1, MAP3K2, MAP3K21, MAP3K7, MAP3K9, MAP4K4, MAP7D1, MAPK1, MAPK14, MAPK1IP1L, MAPK6, MAPK9, MAPKAPK2, MAPKAPK3, MAPRE1, MARCHF6, MARCKS, MARS2, MBNL1,
MCL1, MCMBP, MDH1, MDM4, MECOM, MED1, MEF2A, MET, METAP1, METTL16, METTL2A, METTL2B, MFF, MFHAS1, MFN2, MGAT1, MGAT4A, MIA3, MID1, MIDEAS, MIER3, MIGA1, MKLN1, MLLT6, MMP16,
MMP2, MOB1B, MON2, MORC3, MPHOSPH8, MRPL42, MRPS33, MSN, MSRB3, MTCL1, MTDH, MTERF1, MTF1, MTMR12, MTMR3, MTMR6, MTPN, MTR, MTURN, MXRA7, MYLIP, MYLK, MYO5A, MYO9B, MYOF,
NAA25, NAA30, NAB1, NACC2, NAP1L5, NBN, NBR1, NCAPG, NCK1, NCKAP1, NCOA2, NCOA4, NDEL1, NDRG1, NDRG3, NEBL, NEFL, NEK7, NEXMIF, NFAT5, NFIA, NFIB, NHLRC2, NHLRC3, NHSL1,
NID2, NIPA2, NIPAL3, NIPSNAP2, NLK, NOB1, NONO, NOP2, NPAT, NPC2, NPEPPS, NPLOC4, NPM1, NPNT, NPTX1, NR1D2, NR2C2, NRAS, NRBF2, NRCAM, NREP, NRGN, NRIP1, NRIP3, NRP1,
NRXN3, NSD3, NSG1, NTRK2, NUCKS1, NUDT21, NUDT3, NUP58, NUTF2, OAS2, OAT, OCRL, OGA, OGT, OLFM3, ONECUT2, OSBPL8, OTUD3, OTUD4, OTUD7B, OTULIN, PABPC1L2B, PAFAH1B1, PAK4, PALS1,
PANK2, PAPOLA, PATZ1, PAWR, PBRM1, PBX3, PCDH1, PCDH20, PCDH9, PCDHGA1, PCDHGA10, PCDHGA11, PCDHGA12, PCDHGA2, PCDHGA3, PCDHGA4, PCDHGA5, PCDHGA6, PCDHGA7, PCDHGA8, PCDHGA9, PCDHGB1, PCDHGB2, PCDHGB3, PCDHGB4,
PCDHGB5, PCDHGB6, PCDHGB7, PCDHGC3, PCDHGC4, PCDHGC5, PCGF5, PCK1, PCSK6, PCSK9, PDCD6-AHRR, PDCD6IP, PDCL, PDE4D, PDE7A, PDGFC, PDHA1, PDLIM3, PDLIM5, PDPK1, PDS5A, PDZD4, PEG10, PEX11A, PFKFB4,
PFKP, PFN2, PGAP1, PGK1, PGRMC2, PHACTR2, PHF20, PHTF2, PICALM, PIK3C2A, PIK3R1, PIKFYVE, PIP4K2A, PITPNB, PJA2, PLAGL1, PLAGL2, PLAT, PLD3, PLEKHB2, PLK2, PLS3, PLXNA2, PLXND1, PMAIP1,
PMEPA1, PMP2, PNISR, PNKD, PNMA1, POGLUT3, POLR1F, POLR2M, POU2F1, POU3F2, PPFIA1, PPIA, PPID, PPIL1, PPM1A, PPM1H, PPP1R12B, PPP1R15B, PPP1R26, PPP1R9A, PPP2R1A, PPP2R2C, PPP3CA, PPP3CC, PPP3R1,
PPP4R2, PPP4R3A, PRC1, PRKDC, PRRC2C, PRRT3, PSAT1, PSD3, PSMD11, PSME3, PSMF1, PTBP2, PTCH1, PTPN1, PTPRD, PTPRF, PTPRK, PUM1, PUM2, PURA, PUS7, PWWP3A, QKI, QSER1, RAB11FIP3,
RAB11FIP4, RAB14, RAB23, RAB35, RAB3C, RAB3GAP2, RAB6B, RAD21, RAD23B, RAI14, RALBP1, RAP1A, RAP1GDS1, RAP2A, RAP2C, RAPGEF1, RAPGEF2, RAPH1, RASSF1, RASSF5, RB1CC1, RBFOX2, RBM14-RBM4, RBM23, RBM3,
RBM4, RBM7, RBMS1, RC3H2, RCAN1, RCBTB1, RCC2, RCOR1, REV1, REV3L, RFK, RFX7, RFXAP, RHOQ, RHOU, RIF1, RIMS4, RMND5A, RNF10, RNF138, RNF14, RNF141, RNF145, RNF146, RNF157,
RNF19A, RNF38, RNMT, RO60, RPH3A, RPL23, RPL28, RPN1, RPRD1B, RPS10-NUDT3, RRAGD, RRN3, RRP15, RSBN1L, RSF1, RSRP1, RTF2, RTN1, RTN3, RUFY3, RUNDC1, SACS, SAMD12, SAR1A, SART3,
SASH1, SATB2, SBNO1, SCAF11, SCAMP1, SCD5, SCP2, SCRN1, SEC23A, SEC61A1, SEC63, SEL1L, SEMA3C, SEPTIN10, SEPTIN11, SEPTIN3, SEPTIN4, SEPTIN9, SERBP1, SERINC1, SERP2, SERPINE1, SERTAD2, SESN1, SESN3,
SETD5, SETD7, SETX, SGPL1, SH3BP2, SH3BP5, SH3BP5L, SH3PXD2A, SHISAL1, SHPRH, SIK1, SIVA1, SIX4, SLC19A1, SLC1A2, SLC25A1, SLC25A13, SLC25A22, SLC25A25, SLC25A36, SLC35A2, SLC35A4, SLC35E1, SLC38A1, SLC38A2,
SLC39A1, SLC39A14, SLC45A3, SLC5A3, SLC6A15, SLC6A8, SLC7A11, SLC7A5, SLC8A1, SLC9A6, SLF2, SMAD3, SMAD5, SMARCA1, SMARCAD1, SMARCC1, SMC1A, SMIM13, SMNDC1, SMURF2, SNAP91, SNRK, SNX1, SNX13, SNX27,
SNX5, SNX6, SOCS6, SOD2, SOX13, SOX5, SP1, SPATA2L, SPC24, SPECC1L, SPIN1, SPIRE2, SPOCK1, SPOCK2, SPOPL, SPRED1, SPRY4, SPTBN1, SPTY2D1, SREK1, SRGAP3, SRSF1, SRSF3, SSH2, SSR3,
SSU72, STAG1, STAG2, STARD13, STARD4, STARD7, STAT2, STAT5B, STAU2, STC1, STIM1, STK35, STRIP1, STX1B, STX6, STXBP4, SUB1, SURF6, SV2A, SYBU, SYNCRIP, SYNJ2, SYT4, SZRD1, TACC2,
TADA2B, TAF13, TAL1, TAOK1, TARDBP, TARS1, TBC1D23, TBCC, TBL1XR1, TCEAL4, TCERG1, TENT4A, TENT4B, TENT5A, TET2, TET3, TEX2, TFPI, TGFA, TGOLN2, THBS1, THBS2, THSD4, THUMPD1, TIMELESS,
TIMP2, TJP1, TM4SF1, TM9SF2, TMBIM6, TMCC1, TMED8, TMEM106B, TMEM130, TMEM144, TMEM151B, TMEM167A, TMEM178A, TMEM183A, TMEM209, TMEM218, TMEM41A, TMEM41B, TMEM50A, TMEM52B, TMEM68, TMEM9, TMOD3, TMPPE, TMTC4,
TMX3, TMX4, TNFRSF10D, TNIK, TNKS, TNPO1, TNRC6B, TNRC6C, TNS3, TOP2B, TOX4, TP53, TPD52, TPP1, TPPP, TRAM1, TRAPPC13, TRIM2, TRIM23, TRIM25, TRIM35, TRIM65, TRIM9, TRIO, TRMT2B,
TRPS1, TSC22D1, TSHZ1, TSPAN5, TTC14, TTC3, TUB, TUBA1C, TUBB2A, TULP4, TWF1, UBA2, UBE2E2, UBE2E3, UBE2H, UBE2L3, UBE2N, UBE2R2, UBE2W, UBE3B, UBQLN1, UBR1, UBR3, UBR4, UBTD2,
UBTF, UBXN7, UBXN8, UCHL5, URB2, URI1, USF3, USO1, USP22, USP36, USP5, USP7, UTP25, VANGL1, VOPP1, VPS26B, WARS2, WBP1L, WDR26, WDR3, WDR82, WEE1, WFS1, WHAMM, WIPF2,
WIPI2, WSB2, WWC1, XPO1, YAP1, YIPF6, YME1L1, YPEL2, YPEL5, YTHDF3, YWHAG, YWHAQ, YY1, ZBTB10, ZBTB11, ZBTB18, ZBTB20, ZBTB21, ZBTB33, ZBTB38, ZBTB43, ZC3H12C, ZC3H13, ZC3H4, ZC3H7A,
ZCCHC14, ZCCHC3, ZDBF2, ZDHHC18, ZDHHC6, ZDHHC7, ZFC3H1, ZFHX3, ZFHX4, ZFP91, ZFR, ZFX, ZFYVE26, ZIC5, ZKSCAN8, ZMAT2, ZMYM4, ZNF136, ZNF155, ZNF207, ZNF264, ZNF275, ZNF326, ZNF331, ZNF395,
ZNF430, ZNF503, ZNF605, ZNF607, ZNF618, ZNF621, ZNF644, ZNF652, ZNF655, ZNF681, ZNF697, ZNF70, ZNF703, ZNF708, ZNF714, ZNF74, ZNF780A, ZNF827, ZRANB2, ZSWIM4
